Organism: Mus musculus
Source: miEAA, TransmiR Transcription factors precursor

microRNAs (389):
mmu-let-7b mmu-let-7c-1 mmu-let-7c-2 mmu-let-7e mmu-let-7f-2 mmu-let-7g mmu-let-7i mmu-mir-101a mmu-mir-101c mmu-mir-103-1 mmu-mir-103-2 mmu-mir-107 mmu-mir-1190 mmu-mir-1191b mmu-mir-1192 mmu-mir-12180 mmu-mir-12181 mmu-mir-12185 mmu-mir-12186 mmu-mir-12187 mmu-mir-12188 mmu-mir-12191 mmu-mir-12192 mmu-mir-12193 mmu-mir-12196
mmu-mir-12197 mmu-mir-12198 mmu-mir-12201 mmu-mir-12202 mmu-mir-12205 mmu-mir-1249 mmu-mir-125a mmu-mir-128-1 mmu-mir-128-2 mmu-mir-132 mmu-mir-137 mmu-mir-138-2 mmu-mir-139 mmu-mir-142a mmu-mir-146b mmu-mir-147 mmu-mir-148a mmu-mir-148b mmu-mir-150 mmu-mir-151 mmu-mir-155 mmu-mir-181a-1 mmu-mir-181b-1 mmu-mir-182 mmu-mir-183
mmu-mir-1839 mmu-mir-1843a mmu-mir-185 mmu-mir-186 mmu-mir-1892 mmu-mir-1893 mmu-mir-1894 mmu-mir-1897 mmu-mir-1902 mmu-mir-1903 mmu-mir-1904 mmu-mir-191 mmu-mir-1927 mmu-mir-1929 mmu-mir-1930 mmu-mir-1933 mmu-mir-1938 mmu-mir-1943 mmu-mir-1945 mmu-mir-1948 mmu-mir-1951 mmu-mir-1953 mmu-mir-1958 mmu-mir-1960 mmu-mir-1967
mmu-mir-1970c mmu-mir-1981 mmu-mir-1982 mmu-mir-199a-2 mmu-mir-1b mmu-mir-200a mmu-mir-200b mmu-mir-205 mmu-mir-207 mmu-mir-212 mmu-mir-2139 mmu-mir-214 mmu-mir-21a mmu-mir-22 mmu-mir-23a mmu-mir-23b mmu-mir-24-1 mmu-mir-24-2 mmu-mir-26a-2 mmu-mir-26b mmu-mir-27a mmu-mir-27b mmu-mir-28a mmu-mir-3057 mmu-mir-3058
mmu-mir-3064 mmu-mir-3066 mmu-mir-3067 mmu-mir-3069 mmu-mir-3073b mmu-mir-3075 mmu-mir-3076 mmu-mir-3077 mmu-mir-3081 mmu-mir-3083b mmu-mir-3084-1 mmu-mir-3084-2 mmu-mir-3086 mmu-mir-3089 mmu-mir-3091 mmu-mir-3092 mmu-mir-3098 mmu-mir-30d mmu-mir-3101 mmu-mir-3103 mmu-mir-3104 mmu-mir-3112 mmu-mir-3113 mmu-mir-320 mmu-mir-322
mmu-mir-324 mmu-mir-339 mmu-mir-342 mmu-mir-343 mmu-mir-3473a mmu-mir-3473c mmu-mir-3473d mmu-mir-3473e mmu-mir-3473f mmu-mir-3473g mmu-mir-34b mmu-mir-34c mmu-mir-350 mmu-mir-351 mmu-mir-3535 mmu-mir-3569 mmu-mir-361 mmu-mir-3965 mmu-mir-3971 mmu-mir-423 mmu-mir-425 mmu-mir-429 mmu-mir-466q mmu-mir-491 mmu-mir-497b
mmu-mir-499 mmu-mir-503 mmu-mir-5046 mmu-mir-505 mmu-mir-5100 mmu-mir-5103 mmu-mir-5104 mmu-mir-5104b mmu-mir-5106 mmu-mir-5113 mmu-mir-5114 mmu-mir-5116 mmu-mir-5121 mmu-mir-5122 mmu-mir-5123 mmu-mir-5129 mmu-mir-5131 mmu-mir-5133 mmu-mir-5136 mmu-mir-546 mmu-mir-5615-1 mmu-mir-5619 mmu-mir-5620 mmu-mir-5621 mmu-mir-5624
mmu-mir-5625 mmu-mir-5627 mmu-mir-568 mmu-mir-6236 mmu-mir-6345 mmu-mir-6352 mmu-mir-6361 mmu-mir-6371 mmu-mir-6374 mmu-mir-6387 mmu-mir-6391 mmu-mir-6395 mmu-mir-6402 mmu-mir-6403 mmu-mir-6407 mmu-mir-6418 mmu-mir-6516 mmu-mir-6541 mmu-mir-664 mmu-mir-671 mmu-mir-674 mmu-mir-6769b mmu-mir-677 mmu-mir-678 mmu-mir-680-1
mmu-mir-687 mmu-mir-688 mmu-mir-6897 mmu-mir-6898 mmu-mir-6899 mmu-mir-6900 mmu-mir-6901 mmu-mir-6902 mmu-mir-6904 mmu-mir-6905 mmu-mir-6907 mmu-mir-6909 mmu-mir-6910 mmu-mir-6912 mmu-mir-6913 mmu-mir-6916 mmu-mir-6919 mmu-mir-692-1 mmu-mir-692-3 mmu-mir-6921 mmu-mir-6922 mmu-mir-6924 mmu-mir-6925 mmu-mir-6927 mmu-mir-6928
mmu-mir-6929 mmu-mir-6935 mmu-mir-6936 mmu-mir-6938 mmu-mir-6939 mmu-mir-6942 mmu-mir-6943 mmu-mir-6946 mmu-mir-6948 mmu-mir-695 mmu-mir-6951 mmu-mir-6952 mmu-mir-6953 mmu-mir-6954 mmu-mir-6957 mmu-mir-6958 mmu-mir-6959 mmu-mir-6961 mmu-mir-6962 mmu-mir-6963 mmu-mir-6964 mmu-mir-6966 mmu-mir-6967-1 mmu-mir-6967-2 mmu-mir-697
mmu-mir-6970 mmu-mir-6971 mmu-mir-6973a mmu-mir-6974 mmu-mir-6975 mmu-mir-6976 mmu-mir-6979 mmu-mir-698 mmu-mir-6984 mmu-mir-6985 mmu-mir-6987 mmu-mir-6989 mmu-mir-6990 mmu-mir-6991 mmu-mir-6994 mmu-mir-6996 mmu-mir-6997 mmu-mir-700 mmu-mir-7001 mmu-mir-7002 mmu-mir-7003 mmu-mir-7005 mmu-mir-7009 mmu-mir-7011 mmu-mir-7012
mmu-mir-7014 mmu-mir-7015 mmu-mir-7019 mmu-mir-7020 mmu-mir-7021 mmu-mir-7023 mmu-mir-7024 mmu-mir-7026 mmu-mir-7028 mmu-mir-7030 mmu-mir-7031 mmu-mir-7034 mmu-mir-7035 mmu-mir-7036a mmu-mir-7037 mmu-mir-7039 mmu-mir-704 mmu-mir-7041 mmu-mir-7042 mmu-mir-7043 mmu-mir-7045 mmu-mir-7046 mmu-mir-7048 mmu-mir-7052 mmu-mir-7054
mmu-mir-7055 mmu-mir-7056 mmu-mir-7058 mmu-mir-706 mmu-mir-7061 mmu-mir-7064 mmu-mir-7065 mmu-mir-7067 mmu-mir-7068 mmu-mir-7069 mmu-mir-7070 mmu-mir-7073 mmu-mir-7077 mmu-mir-7078 mmu-mir-7079 mmu-mir-7081 mmu-mir-7084 mmu-mir-7085 mmu-mir-7086 mmu-mir-7087 mmu-mir-7088 mmu-mir-709 mmu-mir-7090 mmu-mir-7092 mmu-mir-7115
mmu-mir-7116 mmu-mir-7212 mmu-mir-7219 mmu-mir-7226 mmu-mir-7227 mmu-mir-7231 mmu-mir-7237 mmu-mir-744 mmu-mir-7578 mmu-mir-760 mmu-mir-761 mmu-mir-7649 mmu-mir-7650 mmu-mir-7652 mmu-mir-7653 mmu-mir-7656 mmu-mir-7658 mmu-mir-7659 mmu-mir-7661 mmu-mir-7662 mmu-mir-7663 mmu-mir-7665 mmu-mir-7670 mmu-mir-7671 mmu-mir-7672
mmu-mir-7674 mmu-mir-7675 mmu-mir-7677 mmu-mir-7678 mmu-mir-7681 mmu-mir-7682 mmu-mir-7683 mmu-mir-7687 mmu-mir-7a-1 mmu-mir-7b mmu-mir-8092 mmu-mir-8093 mmu-mir-8094 mmu-mir-8095 mmu-mir-8096 mmu-mir-8097 mmu-mir-8098 mmu-mir-8100 mmu-mir-8101 mmu-mir-8103 mmu-mir-8104 mmu-mir-8112 mmu-mir-8113 mmu-mir-8114 mmu-mir-8115
mmu-mir-8116 mmu-mir-8119 mmu-mir-8120 mmu-mir-872 mmu-mir-877 mmu-mir-9-3 mmu-mir-92b mmu-mir-96 mmu-mir-9769 mmu-mir-98 mmu-mir-99a mmu-mir-99b mmu-mir-9b-2 mmu-mir-9b-3

microRNA set: Stat3
